Organism: Bos taurus
Source: Gene Ontology annotations
Aspect: biological process
Evidence codes: ISS sequence or structural similarity

Genes annotated directly (1):
- GATA3 (GATA binding protein 3): involved in, ISS

Further genes annotated to more specific terms (2):
- OSR1 (odd-skipped related transcription factor 1)
- PROM1 (prominin 1)

GO term: regulation of nephron tubule epithelial cell differentiation
Any process that modulates the frequency, rate or extent of nephron tubule epithelial cell differentiation.
Identifier: GO:0072182
Parent terms: is a regulation of epithelial cell differentiation involved in kidney development
Regulates: regulates nephron tubule epithelial cell differentiation
Child terms with annotated genes: negative regulation of nephron tubule epithelial cell differentiation (1); positive regulation of nephron tubule epithelial cell differentiation (1)
